male accessory gland main cell
Drosophila melanogaster, Alliance of Genome Resources curated wild-type expression

Cell type found in both lobes of the male accessory gland. These cells are flat, hexagonal and binucleate, which secrete their products into the lumen of each lobe. There are approximately 1000 main cells per lobe, interspersed with around 43 secondary cells.

Identifier: FBbt:00004960
Synonyms: main secretory cell
Parent terms: is a semen-secreting cell of the male accessory gland

Genes expressed here (15):
- Abd-B (Abdominal B): (pharate adult stage P9, immunohistochemistry) PMID:22427829
- Acp26Aa (Accessory gland protein 26Aa): (adult stage, immunohistochemistry) PMID:2257979
- Acp26Ab (Accessory gland protein 26Ab): (adult stage, immunohistochemistry) PMID:2257979
- Acp29AB (Accessory gland protein 29AB): (adult stage, RNA in situ) PMID:9474779
- Acp31F (Accessory gland protein 31F): (adult stage, RNA in situ) PMID:9474779
- Acp33A (Accessory gland-specific peptide 33A): (adult stage, RNA in situ) PMID:9474779
- Acp36DE (Accessory gland protein 36DE): (adult stage, RNA in situ) PMID:9474779
- Acp53Ea (Accessory gland protein 53Ea): (adult stage, RNA in situ) PMID:9474779
- Acp63F (Accessory gland protein 63F): (adult stage, RNA in situ) PMID:9474779
- Acp76A (Accessory gland protein 76A): (adult stage, RNA in situ) PMID:9474779
- Acp98AB (Accessory gland protein 98AB): (adult stage, RNA in situ) PMID:9474779
- dve (defective proventriculus): (pharate adult stage P9, immunohistochemistry) PMID:22427829
- lncRNA:sphinx (long non-coding RNA:sphinx): (adult stage, in situ reporter) PMID:21541324
- prd (paired): (pharate adult stage P9, immunohistochemistry) PMID:22427829; (adult stage, immunohistochemistry) PMID:11807027; 1 more
- Rab11 (Rab11): (adult stage, immunohistochemistry) PMID:19039786
